# MATH/TRAF domain

Organism: Caenorhabditis elegans
Source: WormEnrichr library InterPro Domains 2019
Set type: genes whose proteins contain a domain or belong to a family

Genes (13):
bath-43 bath-45 bath-38 bath-41 math-33 bath-36 bath-34 bath-15 bath-39 mel-26 bath-47 bath-40 bath-42
